# intrahepatic cholestasis of pregnancy 1

Organism: Rattus norvegicus
Source: Alliance of Genome Resources disease annotations
Evidence codes: IEA electronic annotation

An intrahepatic cholestasis of pregnancy characterized by autosomal dominant inheritance that has material basis in mutation in the ATP8B1 gene on chromosome 18q21.

Associated genes (1):
- Atp8b1 (ATPase phospholipid transporting 8B1): implicated via orthology, IEA based on ATP8B1 (Hsa)

Identifier: DOID:0070228
Synonyms: ICP1; pregnancy related cholestasis 1
Parent terms: is a autosomal dominant disease; is a intrahepatic cholestasis of pregnancy
